intracranial hypertension
Drosophila melanogaster, Alliance of Genome Resources disease annotations

A brain disease that is characterized by high pressure inside the skull, the brain tissue and cerebrospinal fluid, has symptom headache, has symptom vomiting, has symptom altered mental status, has symptom papilledema.

Identifier: DOID:9428
Synonyms: elevated ICP (intracranial pressure); Elevated Intracranial Pressure; ICP (intracranial pressure) elevation; ICP (intracranial pressure) increase; intracranial pressure increase; raised intracranial pressure
Parent terms: is a brain disease
Evidence codes: IEA electronic annotation

Associated genes (5):
- bib (big brain): marker via orthology, IEA based on AQP1 (Hsa)
- Eglp4 (Entomoglyceroporin 4): marker via orthology, IEA based on AQP1 (Hsa)
- Drip (drip): marker via orthology, IEA based on AQP1 (Hsa)
- Eglp2 (Entomoglyceroporin 2): marker via orthology, IEA based on AQP1 (Hsa)
- Prip (prip): marker via orthology, IEA based on AQP1 (Hsa)
